# Regulation of Epithelial to Mesenchymal Transition (GO:0010717)

Organism: Homo sapiens
Source: Enrichr library GO Biological Process 2026
Set type: genes annotated to a Gene Ontology biological process
Resource: http://www.geneontology.org/

Genes (86):
- DAB2IP (DAB2 interacting protein)
- MDK (midkine)
- PTEN (phosphatase and tensin homolog)
- FOXC1 (forkhead box C1)
- CTNNB1 (catenin beta 1)
- ZNF703 (zinc finger protein 703)
- SNAI1 (snail family transcriptional repressor 1)
- SPRED1 (sprouty related EVH1 domain containing 1)
- LDLRAD4 (low density lipoprotein receptor class A domain containing 4)
- KAT8 (lysine acetyltransferase 8)
- MAD2L2 (mitotic arrest deficient 2 like 2)
- SPRED3 (sprouty related EVH1 domain containing 3)
- GLIPR2 (GLI pathogenesis related 2)
- BMP5 (bone morphogenetic protein 5)
- GSK3B (glycogen synthase kinase 3 beta)
- SPRED2 (sprouty related EVH1 domain containing 2)
- GATA3 (GATA binding protein 3)
- TIAM1 (TIAM Rac1 associated GEF 1)
- PTK2 (protein tyrosine kinase 2)
- SMAD2 (SMAD family member 2)
- OLFM1 (olfactomedin 1)
- MARK1 (microtubule affinity regulating kinase 1)
- LOXL2 (lysyl oxidase like 2)
- AGT (angiotensinogen)
- OVOL2 (ovo like zinc finger 2)
- BCL9L (BCL9 like)
- PDPN (podoplanin)
- SMAD3 (SMAD family member 3)
- TWIST1 (twist family bHLH transcription factor 1)
- TGFB1I1 (transforming growth factor beta 1 induced transcript 1)
- SDHAF2 (succinate dehydrogenase complex assembly factor 2)
- APLF (aprataxin and PNKP like factor)
- DAB2 (DAB adaptor protein 2)
- EPHA3 (EPH receptor A3)
- QKI (QKI, KH domain containing RNA binding)
- CRB2 (crumbs cell polarity complex component 2)
- AXIN2 (axin 2)
- TGFBR1 (transforming growth factor beta receptor 1)
- ZNF750 (zinc finger protein 750)
- GREM1 (gremlin 1, DAN family BMP antagonist)
- PPP2CA (protein phosphatase 2 catalytic subunit alpha)
- BMP2 (bone morphogenetic protein 2)
- FBXO11 (F-box protein 11)
- SPRY2 (sprouty RTK signaling antagonist 2)
- FERMT2 (FERM domain containing kindlin 2)
- RGCC (regulator of cell cycle)
- USF3 (upstream transcription factor family member 3)
- SFRP1 (secreted frizzled related protein 1)
- SPRY1 (sprouty RTK signaling antagonist 1)
- SMAD4 (SMAD family member 4)
- GCNT2 (glucosaminyl (N-acetyl) transferase 2 (I blood group))
- ADAM8 (ADAM metallopeptidase domain 8)
- HPN (hepsin)
- TGFB1 (transforming growth factor beta 1)
- VASN (vasorin)
- SPSB3 (splA/ryanodine receptor domain and SOCS box containing 3)
- EPHA4 (EPH receptor A4)
- ALX1 (ALX homeobox 1)
- KDM1A (lysine demethylase 1A)
- DSG2 (desmoglein 2)
- SFRP2 (secreted frizzled related protein 2)
- EFNA1 (ephrin A1)
- SMAD7 (SMAD family member 7)
- FOXM1 (forkhead box M1)
- EZH2 (enhancer of zeste 2 polycomb repressive complex 2 subunit)
- LRG1 (leucine rich alpha-2-glycoprotein 1)
- MTOR (mechanistic target of rapamycin kinase)
- SDCBP (syndecan binding protein)
- ADIPOR1 (adiponectin receptor 1)
- WWTR1 (WW domain containing transcription regulator 1)
- TBX5 (T-box transcription factor 5)
- IL6 (interleukin 6)
- IL1B (interleukin 1 beta)
- IL17RD (interleukin 17 receptor D)
- ELL3 (elongation factor for RNA polymerase II 3)
- TGFB3 (transforming growth factor beta 3)
- BAMBI (BMP and activin membrane bound inhibitor)
- TCF7L2 (transcription factor 7 like 2)
- TGFBR2 (transforming growth factor beta receptor 2)
- FOXA1 (forkhead box A1)
- NKX2-1 (NK2 homeobox 1)
- MCRIP1 (MAPK regulated corepressor interacting protein 1)
- TGFB2 (transforming growth factor beta 2)
- LEF1 (lymphoid enhancer binding factor 1)
- FOXA2 (forkhead box A2)
- COL1A1 (collagen type I alpha 1 chain)
